calmodulin binding
Candida albicans SC5314, Gene Ontology annotations

Binding to calmodulin, a calcium-binding protein with many roles, both in the calcium-bound and calcium-free states.

Identifier: GO:0005516
Parent terms: is a protein binding
Aspect: molecular function
Evidence codes: IBA biological aspect of ancestor; IDA direct assay; IEA electronic annotation

Genes annotated directly (6):
- CMP1 (calcineurin catalytic subunit A): enables, IBA
- CMK1 (protein kinase): enables, IBA
- TEF1 (translation elongation factor EF-1 alpha): enables, IEA
- CMK2 (calmodulin-dependent protein kinase): enables, IEA
- DFI1 (Dfi1p): enables, IDA PMID:24155896
- IQG1 (Iqg1p): enables, IBA
